Transcription factor: Chd8 (chromodomain helicase DNA binding protein 8) (part 2 of 3)
Species: Mus musculus
Database: TFLink, small- and large-scale evidence

Targets, continued:
Inpp1, Dhx8, Mzf1, Zfp763, Evi5, Hmg20b, Mtmr1, Atrx, Eri2, Pih1d1, Sh3bgrl, Supt20, Acot13, Map2k7, Ormdl1, Aqr, Shoc2, Katnb1, Pbld1, Paxip1, Bloc1s6, Srsf4, Slc71a2, Ppp4r1, Ctsd,
Dnajc8, Lsm3, Uqcc4, Mtco1, Gstm1, H3-3a, Sesn3, Wdr76, Dnmt3l, Hars1, Bcl2l12, Nedd8, Lig1, Ttyh1, Atg2b, Tmem94, Anapc10, Rnaset2b, Mad1l1, Mrpl15, Gad1, Vmp1, Rpl23a, Adat1, Htra2,
Trdmt1, Vit, Psma1, Fbxw5, Trappc4, Slc4a2, Bag4, Ppip5k2, Rmi2, Ubn1, Tcp11l1, Rab37, Cops9, Cep250, Abtb2, Zfp260, Unc45a, Tmem273, Ipo11, Dzip3, Tmem217, Ncor2, Rab23, Dhrs7, Kat14,
Abcd3, Fem1b, Cit, Unc13a, Wdr89, Irx6, Cse1l, Cdk5rap3, Tpgs1, Ctu1, Tmem82, Tgfb1, Trim46, Rab3c, Ebi3, Gosr1, Tmem205, Casp8, Itgb8, Ctsl, Kazald1, Dusp1, Zfp426, Rad1, Wwp1,
Extl3, Dph5, Slc25a20, Zfp704, Lrrc4b, Adam5, Rnd3, Man1a2, Cox11, Zfp655, Larp4b, Ints5, Nfkb2, Map4, Heatr3, Rita1, Dnajc17, Ergic3, Thoc3, Rbm10, Htatsf1, Trib3, Strip1, 6430550D23Rik, Ubac1,
Zkscan8, Cant1, Rplp2, Nim1k, Vcf1, Zbtb26, Tmx2, Ndufs7, Zfp292, Pes1, Tshr, Praf2, Fastk, Ppp1cc, Mtmr12, Ikzf5, Insr, Mettl28, Chd4, Sdhaf2, Celsr1, Ppil3, Trpm7, Ppif, Nrbf2,
Thada, Pabpc5, Thg1l, Atpaf2, Magoh, Ifrd1, Abhd2, Bptf, Edem1, Atm, Sik2, Akip1, Fuz, Prdx5, Tsacc, Bpnt2, Rasgrp2, Ddx51, Foxd2, Zrsr2-ps1, Akap6, Dnttip2, Cd1d1, Inka2, Adpgk,
Ythdf1, Ppih, Ptpn5, Mcfd2, Ipo9, Tns3, Gli1, Fam161a, Ppp2cb, Ctnna3, Ptprd, Bsdc1, Fzd2, Traf4, Cct4, Nemp1, Exosc5, Ppie, Dnali1, Nsun6, Bud23, Hes6, Ndufaf5, Tcf4, Slfn4,
Ift80, Actb, Mtg1, Coq8b, Rhoh, Ntpcr, A430033K04Rik, P2rx1, Limk2, Ap3b2, Pttg1ip, Nucb1, Map1s, Rnf25, Pik3r4, Tmem129, Dnajc10, E2f4, Nsun5, Ube3d, Agk, Fam149b, Gde1, Xtbd1, Tcerg1,
Pspc1, Dnajc4, Thoc6, Aup1, Ecd, Pus1, Csf3r, Dbp, Plekhg5, Utp3, Nt5c3b, Arl4d, Bbs1, Inpp5b, Taf10, Exoc4, Acot2, Rrbp1, Acss2, Bcl9, Slc38a7, Mpv17l, Yaf2, Hrh3, Vdac2,
Cdca3, Gpc1, Zfp1006, Urb1, Siva1, Pih1d2, Brix1, Ncdn, Tmem198b, Papss1, Fam53c, Apoo, Apmap, Safb, Arid5a, Lyrm2, Prim1, Rbl1, Aplp1, Ca7, Kxd1, Prdx2, Tfrc, Rab30, Ccnl2,
Pola1, Pfkp, Ankrd27, Coil, Msrb2, Zfp408, Poc1a, Psmd2, Mast1, Tmprss7, Msl1, Dph3, Slc20a1, Nek7, Gm26620, Bet1, Nol9, Mgst3, Tsen15, Fgd4, Zbed6, Raver1, Kcnj16, Vkorc1, Dop1a,
Kmt2e, Stum, D2hgdh, Mtnd4, Serpine2, Dnajc3, Casp9, Zfp692, Klf9, Fam98b, Ropn1l, Wars1, Syngr1, Gemin7, Prkcb, Fdxr, Kctd1, Nop14, Mvk, Vmn1r4, Abca3, Rrm2b, Rcor1, Anxa1, Zfp850,
Ncf2, Ykt6, Ctnnb1, Zscan26, Stfa1, Fpgt, Dtx4, Gstt2, Dnaaf5, Nup153, Vamp8, Sltm, Cyb561d2, Selenom, Ap1s2, Aamp, Elp6, Dnpep, Gsdme, Pkp4, Srp68, Snrpc, Pmpca, R3hdm4, Rraga,
Plk3, Orc5, Erlin1, Lsm2, Immt, Zfand1, Dnm1, Ptpn6, Ing5, Metap2, Nol6, Ppme1, Dram2, Syncrip, Aaas, Chek1, Cript, Bpnt1, Ten1, Asrgl1, Cenpc1, Mamstr, Nfkbia, Morn2, Fkbp1a,
Keap1, Cdk5, Catsperg1, Nr1h3, Chadl, Vars2, Gm42878, Slc17a5, Rpl9, Arl6ip4, Slc7a11, Skp2, Klhl10, Dtl, Etv4, Slc22a4, Nop53, Mgme1, Pigv, Rbm42, Shb, Enkd1, Zfp597, Arv1, Septin7,
Mettl21a, Sirt3, Mak16, Alox12e, Mkks, Spmip7, Oat, Bloc1s3, Srpk2, Lrwd1, Galr3, Scamp1, Cemip2, Srek1ip1, Hnrnpc, Rnf19b, Cbx8, Rundc3a, Ube2g1, Tmem87a, Snn, Rbm5, Dlec1, Rps21, Prkacb,
Pdcd5, Tctn3, Arfrp1, Glod4, Glul, Ccr10, Brd1, Nemf, Btbd7, Tex10, Zfp386, C1d, Dohh, Stkld1, Cyld, Slc25a13, Klf3, Pex10, Akirin2, Zfp511, Tmsb4x, Eif4e, Mbip, Cntn1, Sir2l1,
Cntrob, Csnk1d, Hnrnpf, Sgta, Gabarap, Rpl31, Ddx24, Mrpl23, Cracr2a, Ripor1, Plcl1, Ncstn, Setd7, Palm, Dhx57, Wapl, Dazap2, Arid5b, Enox1, Rprd1a, Fastkd2, Plxnc1, Taf1b, A930003A15Rik, Rfc1,
A930002H24Rik, Mrrf, Rdh5, Tnfsf14, Gnl2, H2ac15, Rrp15, Cmtr1, Cspp1, Gpr108, Gm26920, Il15ra, Arl15, Slc25a15, Bicdl1, Prkar2b, Jtb, B3glct, Adgrl3, Rnf115, Fkbp8, Mfsd1, Bcor, Fbxw2, Med13l,
Rhpn1, Tap1, Synm, Fuca1, Aldh6a1, Topbp1, Glud1, Tmem80, Deptor, Sirpa, Vti1a, Churc1, Cox6a1, Calr3, Rufy4, Frs3, Ap4s1, Recql4, Pdzd7, 1700069L16Rik, Tuba8, Plp2, Tigd5, Rnf215, Rpl35a,
Fam135a, Trim56, Oip5, Nop10, Rdh12, Ddx39a, Fmn1, Bmpr2, Fnbp4, Ddb1, Ppil2, Ywhab, Ulk2, Gcc1, Gm10644, Pold3, Rps27a, Ift20, Apc, Hoxc10, Ftl1, Yif1a, Rtl8c, Ccnk, Dcun1d5,
Smpd3, Eloc, Rhobtb2, Ptpa, S100a2, Chd1l, Flt3l, Phrf1, Dtymk, Chchd2l2, Uhmk1, Ston1, Alg11, Pigt, Mrpl52, Fbxo30, Whr1, Zdhhc2, Chpf2, Ctcf, Afg2a, Eci1, Baz2a, Pnisr, Prxl2c,
Ddx19a, Smarca4, Myo1d, Ubc, Hrh1, Rad51ap1, Tob2, Psen1, Gpx8, Polr1c, Zc3h18, N4bp3, Pdzrn4, Pdcd6ip, Cfap58, Fktn, Sephs1, Lrfn2, Egln2, Kctd3, Phldb3, Wdhd1, Atpsckmt, Isca2, Gnptab,
Hexd, Lnx2, Spata2, Tmem9b, Rad51b, Bicd1, Rab21, Pigq, Cnot6, Msantd1, Dpp3, Tmem69, Wdr46, Diras2, Mkrn2, Slc44a1, Tspyl1, Zfp472, Sf3b2, Efnb1, Alad, Lztr1, Ndc80, Akt1s1, Rars2,
Ipo5, Qrsl1, Pim3, Zfp473, Rab5b, Naa60, Hnrnpul1, Gatd1, Tmed9, Pcp4, Tubb5, Mydgf, Nkap, Gga3, Znrf1, Smad6, Cyb5r4, Polr2i, Tle5, Dcakd, Ranbp1, Fam219a, Pnrc2, Snx9, Nif3l1,
Oxnad1, Ctnna1, Zfp157, Gss, Slc27a4, Kif13a, Ftsj1, Cage1, Ccl6, Maml1, Gba1, Nxt2, Pdss2, Chmp7, Bcas3, Ccdc62, Mettl3, Nwd1, Vps11, Bin3, Yipf1, Mettl2, Gtpbp10, Phlpp1, Elovl7,
Dld, Ubp1, Prorp, Zfp748, Marf1, Dnaja3, Mtcl3, Sgsm3, Bad, Prr13, Nbdy, Rnf166, Ttbk2, Clybl, Nt5c3, Riox2, Arl1, Heatr5b, Dglucy, Nup42, Kctd20, Rnf114, Ube2i, Bmi1, Thbd,
Bahcc1, Cdc40, Gm10384, Rpl5, Sprtn, Sox13, Cep57, Fbxo28, Dis3l2, Mcee, Efcab9, Uggt1, Glg1, Farsb, Gm42791, Mien1, Dhx33, Hnrnpa1, Krit1, Lrrk1, Pgam1, Pcdh8, Tor1aip2, Ankhd1, Zfp950,
Phf23, Men1, H2bc27, Cgrrf1, Rap2c, Card9, Rnf141, Ift57, Ccser2, Vps4a, Il1rn, H2ac8, Mrps30, Tshz3, Ldlrap1, Oaz1, Vps51, Iws1, Serpinb1a, Fam168b, Zfp13, Zfp777, Slmap, Dhfr, Nsun2,
Ubxn4, Glce, Eif6, Dck, Dyrk1a, Tada1, Vapb, Bcas1, P2ry12, 2310033P09Rik, Ankrd13d, Cdc5l, Selenoh, Phf2, Rdh13, Cdan1, Hipk3, Pom121, Rpl36a, Limd1, Sec11c, Vamp2, Ssbp1, Vps53, Cops4,
Ubac2, Cpne1, Spdye4b, Thtpa, Slc61a1, Apex2, Coro2a, Cyb5b, Eif3i, Xpa, Faf1, Zfp809, Zfp689, Zfp622, Lman2, Kctd13, Sfi1, Scrg1, Pheta2, Nampt, Srfbp1, Acat1, Ogfod3, U2surp, Ccdc71l,
Caap1, Tent4b, Commd10, Romo1, Tubgcp5, Nob1, Polr1a, Sntg1, Bmp2k, Pla2g4a, Tamm41, Apex1, Hspa1a, Amer3, Cdiptos, Golph3l, 4930519P11Rik, Ubap1, Pou3f3, Ankle2, Tlcd1, Mrpl18, Gm27029, Atox1, Abl1,
Lemd3, Rps11, Rbm34, Zkscan17, Ninj2, Fyttd1, Rps19, Plk4, Dclre1b, Ints9, Nfu1, Pole2, Ormdl2, Znrf2, Slc39a3, Prkdc, Ccdc86, Csk, Usp20, Agpat5, Trappc3l, Atp2a2, Cwc22, Plgrkt, Rap2a,
Pramel12, Slc66a2, Polr2j, Dstyk, Hnrnpd, Carmil1, Mastl, Stk16, Kdm5b, Antkmt, Mrpl3, Adnp, Wipi1, Gcc2, Bag1, Atp5mj, Klhl20, Ankrd13a, Gpatch2, Brwd3, Hira, Nop2, Tmx1, Timm10, Zfp871,
Arl10, Rapgef3, Iffo1, Lbhd1, Vps28, Samhd1, Cnst, Mrpl37, Cox6c, Rara, Mapk9, Ndufaf6, Zdhhc17, Maoa, Mblac2, Cfap184, Lcp2, Rac3, Ube2n, Epdr1, Atraid, Dyrk1b, Gtpbp8, Lrp10, Samd9l,
Ninj1, Prkn, Vps37b, Sdr42e1, Chst11, 4931422A03Rik, Cep44, Abhd17c, Dtx3l, Cct5, Crtc1, Degs1, Tyw5, Rbck1, Hnrnph1, Nphp4, Ebna1bp2, Pdia3, Zmiz1, Nsd2, Eif2s3x, Map3k4, Calm3, Dnajc19, Oplah,
Las1l, Dio2, Itm2b, Med10, Top3b, Lhfpl7, Avl9, Gps1, Trim12a, Pym1, Ppm1a, Ntrk2, Cd164, Yipf3, Cfap298, Slc35e2, Ifngr1, Zranb2, Sncb, Sgce, Fam171b, 2010109A12Rik, Pdcd2, Prox1, Brd8,
Pou3f4, Mmp15, Pidd1, Il3ra, Cybc1, Pigo, Dhx38, Cenpe, Eef2kmt, Psmd8, Spata7, Depdc5, Rgl1, Slc31a1, Spry1, Fes, Zfp707, Ralbp1, Slc9a9, Pex26, Gm10719, Ampd3, Rybp, 2410002F23Rik, Map2k6,
Timm22, Synj2, Zfp182, Odf2, Oaz2, Bms1, Carinh, Ptpn21, Fkrp, Pcmtd1, Stmn4, Pomgnt1, Slc25a22, Prpf19, Mettl14, Dnajb11, Rcor3, Zfp961, Smim5, Cog3, Armc7, Slc25a1, Hsd17b12, Dcps, Pard6b,
Akap8, Ccdc71, Lias, Anks1b, Zfp606, Chd8, Lmtk3, Clasrp, Rhot2, Hint2, Thap12, Rlf, Ppp1r12c, Mif4gd, Ric8a, Pla2g6, Ambra1, Il12b, Agps, Zxdc, Smarcd2, Clpb, Ube3b, Hspa14, Fars2,
Pyroxd2, Negr1, Pum2, Got1, Kcnb1, Stx18, Zbtb38, Dpy19l4, Ubxn8, Ergic2, Otub1, Gatm, Brca2, Phtf1, Phldb1, Axin1, Prkar1b, Smc3, Faap20, Gm20390, Cic, Myef2, Fibp, 9530068E07Rik, Arl6ip6,
Rad23a, Slc25a32, Gm28043, Pik3ip1, Faap24, Mnat1, Rps13, Arl8a, Sirpd, Anp32e, Coa3, Atp5mc3, Wdr95, Rom1, Nipsnap3b, Epc1, Plcb1, Mrpl55, Cul3, 4833439L19Rik, Gnai3, Cyp46a1, Epg5, Zdhhc8, Rab27a,
4933430I17Rik, Emx2, Rassf5, Aurkaip1, Psmb5, Smim30, Amd1, Pik3r2, Dpm1, 1810049J17Rik, Thoc7, Map4k1, Rngtt, Cltc, Cebpzos, Ube2k, Zfyve27, Foxo6, Hps5, Actr3, Tbc1d9b, Immp1l, Slc26a5, Hmgxb4, Lmbr1,
Ddx3x, Atp1a3, Rnf26, Nudt6, Clcn3, Fam227b, Spata1, 2310061I04Rik, Slc16a13, Pus10, Slc35a1, Itm2c, Bcl6, Eaf1, Lancl1, Acp2, Vps35l, Mylip, Zfp791, Snrpd1, Kars1, S100b, Rbm45, Fbxl13, Cdkl4,
Zw10, Rhebl1, Gstcd, Hscb, Brpf1, Zfp273, Mrpl2, Pacs1, Mtmr2, Atrip, Dtwd2, Nsfl1c, Synj1, Ggn, Zfp719, Mtrf1, Zswim4, Irak3, Asb4, Tmem185b, Calm1, Pmpcb, Fkbp15, Zfp839, Sugp1,
Plec, Srrm1, Suco, Gm26938, Itgb2, Marchf7, U2af1l4, Drc2, Dmtf1, Ppp1r14a, Lingo2, Zfp120, Il17ra, Srcin1, Zfp623, Rogdi, Pcm1, Amn1, Angel1, Nadsyn1, Pex6, Appbp2, Bbs12, Zfp513, Med24,
Kctd6, Smdt1, Atp6ap1, Osbpl9, Slc24a3, Ccnd1, Hyal2, Ostc, Slc6a21, Pum3, Pcif1, Nprl2, Pink1, Lgi1, Fkbp14, AW554918, Lyl1, Zfp296, Snx20, Coq4, Srsf1, Nudt19, Stc2, Usp10, Fnip2,
Mtpn, Ndufv1, Nedd4l, Map4k4, Zfp788, Fam133b, Ccdc28a, Eid1, St8sia1, Zfp708, Hspb6, Aar2, Ube4b, Napg, Rtn1, Morn1, Srcap, Rab5a, C1galt1, Fermt3, Prkcsh, Mycbp, Rps9, 2510039O18Rik, Bola1,
Ist1, Vsir, Lrrc4c, Them6, Supt4a, Ppp1r3f, Klhl21, Smim29, Shisa4, Mib2, Zfp516, Rccd1, Taf1a, Rnf214, Gm11168, Tfb2m, Npr1, Mtf2, Rsbn1, Afap1, Gtf2h3, Lrrc24, Kpna6, Ciao1, Slc25a51,
Ptpn2, Capzb, Tmem25, Psme2, Pcgf1, Park7, Sema4a, Tcp11l2, Kyat1, Gpsm1, Foxred1, Dad1, Nr1h2, Sgcb, Eif3a, Phb2, Cfap119, Mtmr9, Trappc9, Itgal, Psma4, Cinp, Tcea1, Zkscan1, Cenpn,
Ribc1, Tmc8, Aff1, Pfn4, Trim2, Pip5k1c, Ripk2, Paxx, Kcna2, Prpf18, Pdp2, Nras, Rpp25l, Copa, Zkscan5, Fzd7, Scaf8, Fzd1, Gpr137, Mogat1, Oit3, Id3, Oxsm, Spast, Cdc27,
Cd2bp2, Cdc14a, Tsen2, Htra3, Pcbp1, Sox5, Bcl2l13, Rnaseh1, Fabp12, Eefsec, Plxna1, Rexo5, Gprasp1, Zscan21, Lats1, Mgat4b, Mau2, Trp53i13, Hoxa3, Crebl2, Tex14, Zfp959, Myl6b, Psmd3, Mettl25b,
Cers5, Picalm, Mief2, Tomm20, Nfxl1, Mrps2, Kbtbd2, Sell, B3galt6, Hmbs, Rab3gap1, Cln5, Zfp523, Smap2, Rrp8, Mbtps2, Tbc1d7, Pde4dip, Nt5dc1, Hps1, Cdk8, Prmt2, Fam98a, Tom1l2, Ing3,
Snrpa, Cmtm5, Isg20l2, Mosmo, Cdkn2a, Timm17b, Trnau1ap, Dusp7, Cnnm2, Pierce2, Ubqln4, Ubash3a, Fus, Mars1, Csrp1, Arl5b, Tmem218, U2af2, Sppl3, Khdrbs1, Ppp3cb, Pi16, Dnal4, Hax1, Ttl,
Thoc2, Smpd4, Bzw2, B3gnt5, Zfp90, Cenpo, Dennd6b, Spock2, Ip6k1, Brsk1, Pafah1b2, Ubqln2, Lmo7, Snx8, AU041133, Cntrl, Aamdc, Elf2, Gba2, Exog, Helq, Fcsk, Gm13278, Snrpb2, Spag9,
Psma7, Cenpk, Prmt6, Chmp5, Ano8, Piezo1, Etf1, Mindy1, Ndfip2, Jade1, Rps6kc1, Hps6, Polr3k, Ntrk3, Nosip, Mfn1, Lonp2, Kctd12, Sufu, Nectin2, Ipo13, Ccnl1, Lyar, Rrn3, Eif3e,
Ankrd6, Tesk1, Tmem216, Denr, R3hcc1, Nip7, Mfsd2a, Bbs4, Engase, Tmed10, Hlcs, Zfp772, Rabgef1, Eif4g2, Baz1b, Kcnab2, Phospho1, Brd9, G2e3, Armcx1, Pcf11, Stard9, Mtcl1, Slfn3, Rcor2,
Tusc3, Clec2d, Epn1, Pphln1, Cox17, Snrpb, Mt1, Zc3h8, Rpl23, Zfp384, Psmc4, Slc16a3, Umad1, Edf1, Ddx54, Prpf38a, Sharpin, Zbtb48, Gsto1, Tarm1, Sco1, Cep95, Uchl5, Irak1bp1, Fam13a,
Rbm22, Fam204a, Mturn, Marchf5, Dscc1, Acaa2, Cpsf2, Zfp825, Zdhhc21, Tmem87b, Tmem256, Grk5, Dhx36, Mtfp1, Pcca, Calu, Vps26b, Slc30a7, B9d1, Nsrp1, Furin, Bclaf1, Cep76, AI987944, Sergef,
Psma3, Ttc39d, Zfp235, Psmg3, Hnrnpa2b1, Taldo1, Pemt, Ccl25, Arhgef9, Smchd1, Haus7, Sertad1, Commd2, Hdhd5, Dkc1, Wipi2, Rbm39, Nfkbib, Anapc11, Pacc1, Cmc1, Svbp, Dctn3, Slc2a4, Adamts6,
Zfp266, Get3, Psmd13, Csnk1a1, Gamt, Usp30, Prdm15, Ss18l1, Dync1i2, Isy1, Hinfp, Fbxo25, Bcas2, Pitpnc1, Pbx1, Zcchc8, Zc3h4, Mrpl38, Hyls1, Nutf2, Dok5, Mrpl50, Tmem223, Krt86, Crls1,
Ppp2r1b, Uba2, B3gnt2, Gin1, Rnf38, Vcp, Kif18a, Scnn1g, Ints3, Csf2rb, Gm20695, Msl3l2, Cttnbp2nl, Rbms2, E2f3, Stt3a, H2ac18, Ptov1, Rfc4, Trip10, Bmerb1, Fam234b, Kras, Msto1, Rpl37,
Ltn1, Dpp10, Tph2, Vrk1, Sp1, C8g, Gm21738, Lrrc28, Cdc25c, Alg12, Zfp458, Gimap9, Pask, Gm28047, Rpl7, Arhgef28, Rer1, Actn3, Arap1, Vpreb1a, Cacnb1, Magt1, Dnm1l, Abca17, Myo1c,
Eme1, Ptprc, Serbp1, Srpra, Nmnat1, Sec24b, Naa50, Rfx5, Nfkbil1, Itprip, Arih2, Klhdc2, Nup50, Ube2j2, Cyp4f16, Nhp2, Ywhaz, Ogdhl, Rnf43, Pet117, Micos10, Sox12, Cc2d1b, Tcf19, Yae1d1,
Mef2d, Nme2, Aipl1, Ccdc38, Rint1, Dclk1, Brox, Pdia5, Btrc, Zfp462, Zfp46, Dctpp1, Cul4b, Ep400, Tmem126b, Cdt1, Ccdc146, Mrpl40, Vps18, Top3a, Ssr3, Zmym5, Capn15, Nek8, Tbl1xr1,
Sgk3, Socs3, Vamp1, Rtp4, Rab39b, Arf1, Trmt1, Drg1, Ptpn4, Nckap1, Ccny, Gstm7, Abt1, Cdkal1, Ube2f, Xpo6, Foxk2, Lpcat1, 3110070M22Rik, Adprm, Smarcb1, Zfp808, Epb41l4b, Katna1, Chdh,
Tspan4, Slc39a6, Lrrc57, Gm10720, Fgd3, Usp42, Nsun3, Mlx, Spsb3, Irf9, Trappc13, Exosc1, Frmd4a, B4galnt1, Ddx25, Nat2, Ube2j1, H2-K1, Tas1r1, 2310022A10Rik, Atf7, Ppp2r3c, Pnpo, Enox2, Ppm1f,
Vps16, Srr, Rtkn, Mybbp1a, Trmt10a, Atp6v1d, Isoc1, Hsf2, Vps37d, Adamts17, Aqp9, Gm10718, Zc2hc1a, Derpc, Sirt7, Mdp1, Zfp760, Ebp, Ap2a2, Zfyve1, Slc25a3, Dusp19, Gtpbp6, Tmem167b, Sipa1,
Snx14, Snd1, Bank1, Rinl, Snx5, Lst1, Lin28a, Cyp51, Dock10, Pnkd, Trim45, Rpn2, Abcb9, Elmo1, Rps28, Slain2, Plxnb2, Ubxn11, Mgat5, Slc29a3, Uqcc6, Tsc22d2, Rps2, Inppl1, Per1,
Arhgap4, Rfc5, Stxbp4, Clcn7, Polr1h, Noc4l, Abcb7, Ca9, Fbxw11, Eif2b1, Ptpn9, Slc48a1, Tcf25, Chtf8, Tmem68, Afdn, Coa6, Plcxd2, Kif1b, 3110001I22Rik, Satb1, Snrnp35, Chka, Ckap5, Clptm1l,
Atf4, Pea15a, Rnf135, Stip1, Cenps, Kcnj11, Poc1b, Dap3, Blm, Nfyc, Lrif1, H2ac13, Tnrc6b, Brms1, Mtnd1, Vps39, Nudcd1, Cnn2, Ppp3ca, Mctp1, Nckap5, Cenpu, Fbxo45, Sap30bp, Vwa1,
Mkx, Bcorl1, Nup205, Hyal3, B230104I21Rik, Rps5, Tfap4, Btbd2, Txnl1, Taok3, Rpa1, Snf8, Parg, Trp53rkb, Bcs1l, Necap1, Pcsk4, Mgat2, Abr, Got2, Dusp11, Wdr44, Rragc, Pla2g12a, Ift56,
Abca2, Dele1, Usp11, Acot8, Alyref, Ddx21, Cep164, Eif4h, Sco2, Atad2, Scfd1, Rnf150, Rnpepl1, Ganc, Ccdc34, Celf4, Bdp1, Mepce, Arhgap9, Akirin1, Api5, Rpl41, Cops3, Ube2d2a, Atp5f1d,
Nynrin, Nfs1, Txndc5, Gnaq, C2, Oxld1, Pcdhac1, Dnajc2, Ccdc25, Frs2, Dux, Grm8, Ngdn, Daglb, Scrt2, Miga1, Stau1, Nat9, Pex14, Thrap3, Dcph1, Plekhg2, Mtx2, Ogfod1, Lrrc14,
Kdm4d, Pgs1, Ajuba, Lcmt1, Mrpl17, Mrpl39, Fdxacb1, Vash1, Gfod2, Cfap36, Mrs2, Ruvbl1, Ndufs4, Xpo7, Zfp960, Sfxn1, Plbd2, Stx2, Tafa2, Ctbp2, Ptprs, Ints2, Nopchap1, Ginm1, Snrpa1,
Slc7a6os, Rpp30, Ppfia3, Ube2t, Tars2, Mutyh, P2rx3, Atp6v1g1, Gemin5, Mtcp1, Lsm8, Mterf2, Srsf7, Arl2, Dbnl, Syf2, Mrps23, Mon2, Usf3, Morc3, Mast3, Erfe, Virma, Ssrp1, Tti2,
Osgep, Chmp4b, Zfp874a, Txlna, Ago1, Lsm11, Adam10, Esrra, Ift22, Cog8, St3gal5, Eef1akmt3, Rnf5, Tsc22d1, Cct8, Mob3c, Taf7, Ptges3l, Wdr4, Snupn, Slc25a27, Clec4e, Tnfrsf1a, Sertad3, Tmcc1,
Daxx, Pfdn2, Gtf3c6, Stmn1, Stat3, Oxa1l, Fam8a1, Zfp644, Kank1, Ly9, Lyrm1, Vav3, Unc50, B430305J03Rik, Haus5, Med15, Adprs, Or5a3, Ube3c, Gng10, Ikzf2, Psmd12, Tbc1d32, Hspg2, Hspa13,
Ocrl, Zbtb21, Egr1, Zfp1008, Mob3b, Hmox1, Nit1, Col11a1, Lnx1, Plekhb1, Fam120b, Zfp281, Mettl16, Amotl2, Zc3h3, Ublcp1, Det1, Cmip, Sec23b, Lrriq3, Rbbp5, Ccr1, Setd3, Psmc6, Ift46,
Rmc1, Srsf9, Sf3b6, Gpaa1, Lbh, H2ac23, Rpl10, Rps6ka3, Rps14, Hivep3, Dhcr24, Ccdc157, Cat, Zgrf1, Cnot4, Lacc1, Adgrb3, Rbm26, Fbxl15, Vcpkmt, Xntrpc, Rnf185, Tbc1d10c, Zfp189, Dync2h1,
Zfp85, Nr6a1, Zfp263, Zmym1, Gpatch1, Caprin1, Fen1, Lrrc25, Cbl, Wdcp, Ppp1r15a, Ints7, Aatk, Ghrh, Farp2, Cdc16, Bhlhb9, Slc2a6, Zfp329, Sugp2, Rab8a, Nudt22, Dscam, Cmc2, Trim25,
Rxylt1, Pclo, Chmp2a, Ammecr1l, Zfp457, Mrpl24, Slc38a9, Senp5, Usp31, Tprn, Gna12, Rfk, Cfap410, Tut1, Cdh6, Sez6l, Mtrex, Fbn1, Gm29394, Rhbdf2, Mttp, Micos13, Ccin, Endod1, Cdc6,
Cd68, Git2, Hcfc2, Troap, Hmgcr, Mrpl35, Zfp282, Tpcn2, Yme1l1, Gle1, Epc2, Dennd1c, Acad11, Ndufa9, Spart, Mplkip, Tagln2, Cd276, Srrt, Cdk9, Bpgm, Ptges2, Cbx6, Usp21, Accs,
Usp1, Bub1b, Sbf1, Adar, Rbm19, Ndufaf4, Rps15, 2010315B03Rik, Snx15, Meak7, Ciz1, Plpp7, Ube2w, Gan, Fastkd1, Dnai7, Map2, Cstf1, Mdh1b, Mrpl45, Arpc5l, Fam78a, Polr3c, Terf2, Rab12,
Tars1, Zkscan3, Sp2, Pcmt1, Cpsf7, Vps52, Prkag2, Rbm4b, Pank4, Tmem203, Pds5a, Rab28, Zfp414, Med13, Etaa1, Rps25, Arhgef11, Rfxap, Zfp454, Cpd, Foxs1, Nup155, Slc39a1, Scp2, Hars2,
Calb2, Spata31e2, Tgfbr1, Tcf3, Rpl11, Flvcr1, Fam241b, Klhl12, Asl, Rpl4, Olfm1, Phactr2, Slc35b1, Zdhhc6, Dvl1, Ccdc15, Usp48, Col26a1, Galt, Daam1, Xkr6, Vsig10, Uxs1, Ubap2, Sec24a,
Atg101, Smim10l1, Ccdc191, Mfsd6, Nudt13, Mphosph8, Exo5, Tent4a, Mrnip, Nfya, Atat1, Hcfc1, Mcl1, Etfb, Zfp354b, Gnpat, BC025920, Sgpp1, Msl2, Eif4g1, Shcbp1, Acly, Pcsk7, Opa3, Pnpla6,
Rprd2, Sos2, Zdhhc24, Mrps5, Rhbdd2, Rnf126, Phip, Cox5a, Prr14, 2310009B15Rik, Utp15, Ndufs8, Gtf2h1, Zfp764, Hdgfl2, Synrg, Cops7b, Mtg2, Ptpru, Cradd, Bod1l, Coxfa4l3, Pdcl, Dph6, B4galt7,
Retreg2, Dcaf7, Ip6k2, Tapbp, Trex1, Slc25a19, Lrrc42, Cep63, Pbk, Rhobtb3, Sec16a, Dock4, Syngap1, Rpl28, Ctdsp2, Ints14, Sec61a1, Chchd3, Zfp148, Vac14, Commd7, Rnaset2a, Fbxl20, Pgap3, Magi3,
Tubb6, Gpr85, Atf6, Cenpx, Med16, Zfp114, Rnf14, Marchf4, Rps16, Ipo8, Snap47, Deaf1, Ddx46, Cnksr3, Chmp2b, Ilrun, Rpl13, Pdf, Map3k14, Parp3, Mecp2, Stoml1, Mrps22, Secisbp2l, Chd6,
Arf2, Acbd5, Rspry1, Nedd4, Elp1, Slc4a1ap, Arcn1, Coa4, Tox, Uxt, Selenos, Cdc26, Nme7, Myo18a, Abl2, Kdm5d, Tex261, Mark3, Sec61g, Pde1a, Usf2, Polr1b, Fam185a, Rufy2, Krcc1,
Disp1, Snx19, Pold1, Ube2d3, H2ax, Npm3, Gne, Zfp770, Apba3, Samtor, Micu1, Zfp974, Slc9a8, Fsbp, Nek3, Phykpl, Kansl2, Bcl11b, Sfxn5, Abcb8, Socs4, Cuedc1, Ttc24, Fem1c, Zcchc4,
Cc2d1a, Pten, Vcl, Nudt1, Nhlrc2, Ache, Os9, Noc3l, Yeats4, Arrb2, Ntng1, Fam216a, Med6, Cdc123, Islr2, Rhbdd3, 2810021J22Rik, Hdac4, Hyou1, Edc4, Cenpb, Kbtbd8, Irs2, Dicer1, Clpx,
Atg13, Gm20708, Snx29, Prss36, Gbp4, Txnl4b, Rif1, Ccdc148, Mrpl1, Dnajc27, Cast, Vamp3, Ndufaf1, Acap3, Ubl5, Pdgfra, S100a9, Uqcrc2, Nceh1, Ppig, Mt3, Irf1, Rpusd2, Mmp17, Arpc5,
Zfp1, Syvn1, Ecpas, Ubb, Them4, Dnttip1, Nuf2, Agpat4, Efs, Calcoco1, Kdm4a, Cav1, Lmo1, Tnfaip6, G6pc3, Fmnl1, Nap1l4, Ttc1, Timm8a1, Stx11, Gatc, Map3k10, Gfap, Slc10a7, Opa1,
Txndc17, Utp20, Trip4, Cuedc2, Bckdha, Lins1, Pno1, Retsat, Sgms1, Sbds, Hibch, Lsm5, Cchcr1, Fchsd2, Usp39, Wdr12, Safb2, Zc4h2, Hcrtr1, Zfand5, Cnrip1, Rab40c, Tmem165, Rbmx, Nav2,
Hilpda, Mmgt2, Camsap1, Slc9a1, Heg1, Zyx, Mamdc4, Purg, Csnk2b, Trabd, Zbtb40, Plpp3, Nxph3, Ppm1k, Col4a2, Nr2f1, Kcnk2, Myo1g, Mtss1, Surf1, Flot2, Dact3, Sdf2, Sdhaf4, Kctd18,
Gpr158, Cdc25a, Zer1, Dolk, Pip5k1b, Myl6, Bod1, Kdm2b, Hnrnpul2, Zfp239, Gapdh, Irf2bp1, Spout1, D930048N14Rik, Rpf2, Atp23, Exosc8, Washc3, Eif2b3, Nfam1, Phtf2, Srsf11, Rpl34, Smarca5, Rad51d,
Smarce1, Sfswap, Tbck, Ccdc92, Pbrm1, Neil1, Zfp740, Maml3, Zc3h6, Bag6, Ndufa6, Pgk1, Limch1, Zfp706, Arfip1, Tollip, Lrrc46, Tor1b, Akap7, Coa8, Mprip, Copg1, Tifab, Mri1, Gadd45b,
Pkd2l2, Vps26c, Mad2l2, Dlgap4, Ap2m1, Pskh1, Brcc3, Rbm14, Lyrm7, Resf1, Brd2, Aldh8a1, Zbtb43, Oscp1, Dgkz, Ube2z, B4gat1, Mettl6, Rftn1, Gtf2h5, Ncln, Mia2, Ttc3, Med9, Syt7,
Pvr, Nfkbiz, Asns, Pitx3, Itih5, Foxo3, Psma2, Elf1, Cyp4f17, Zfp467, Sae1, Glrx, Shisa5, Zbtb24, Atp11b, Nrxn3, Nans, Ywhaq, Ulk4, Slc2a13, Btbd3, Jkamp, Sf3b4, Anapc15, Pdpr,
Med27, Tram1, Extl2, Peak1, Camkk2, Ehd2, Sanbr, B3galt1, Gclm, Zscan2, Herpud1, Pacrgl, Ptma, Adamts9, Fis1, Fancg, Prrc2a, Rnf31, Gtpbp4, Ptcd1, Arhgdib, Tapt1, Zfp668, Rps20, Vps72,
Map2k2, Ssu72, Fhip2a, Bcl2, Sec22b, Hint1, Son, Creld1, Mrps25, Itfg2, Atg10, Slc9d1, 2310057M21Rik, St7l, Ppp1r9b, Zbtb41, Tmem115, Rwdd3, Gtse1, Suclg1, Gm49486, Polm, Anapc13, Zfp512, Atp6v1a,
Ddx49, Atp2c1, Traf6, Cdca2, Pigyl, Sem1, Plau, Cox6b1, Ly6c2, Golph3, Mthfd1, Armc6, Ndufa10, Slc26a6, Gspt1, Sema3b, Tada2a, Vdac1, Rab2b, Secisbp2, Odr4, Asf1b, Pigm, Lsm4, Rgl2
